# progressive myoclonus epilepsy 10

Organism: Xenopus laevis
Source: Alliance of Genome Resources disease annotations
Evidence codes: IEA electronic annotation

A progressive myoclonus epilepsy characterized by onset of progressive myoclonus, ataxia, spasticity, dysarthria, and cognitive decline in the first decade of life that has material basis in homozygous or compoud heterozygous mutation in the PRDM8 gene on chromosome 4q21.21.

Associated genes (2):
- prdm8.L (PR domain containing 8 L homeolog): implicated via orthology, IEA based on PRDM8 (Hsa)
- prdm8.S (PR domain containing 8 S homeolog): implicated via orthology, IEA based on PRDM8 (Hsa)

Identifier: DOID:0111445
Synonyms: early-onset Lafora body disease; EPM10; progressive myoclonic epilepsy 10
Parent terms: is a autosomal recessive disease; is a progressive myoclonus epilepsy
